Gene set: ZIPRASIDONE
Species: Homo sapiens
Database: Enrichr library DGIdb Drug Targets 2024
Set type: protein targets of a drug or compound
Resource: https://dgidb.org/

Genes (20):
- HTR2C (5-hydroxytryptamine receptor 2C)
- ADRB1 (adrenoceptor beta 1)
- HTR1A (5-hydroxytryptamine receptor 1A)
- HRH1 (histamine receptor H1)
- DRD4 (dopamine receptor D4)
- MC4R (melanocortin 4 receptor)
- DRD3 (dopamine receptor D3)
- HTR7 (5-hydroxytryptamine receptor 7)
- CNTN4 (contactin 4)
- HTR2A (5-hydroxytryptamine receptor 2A)
- DRD2 (dopamine receptor D2)
- AR (androgen receptor)
- NALCN (sodium leak channel, non-selective)
- EHF (ETS homologous factor)
- CDH4 (cadherin 4)
- LYN (LYN proto-oncogene, Src family tyrosine kinase)
- EIF2AK4 (eukaryotic translation initiation factor 2 alpha kinase 4)
- ADRA1A (adrenoceptor alpha 1A)
- EHMT2 (euchromatic histone lysine methyltransferase 2)
- HTR1D (5-hydroxytryptamine receptor 1D)
